Organism: Homo sapiens
Source: Harmonizome

## negative regulation of membrane tubulation
Any process that stops, prevents or reduces the frequency, rate or extent of membrane tubulation. (Gene Ontology, GO_1903526)
Genes: DNM2, WASL

## apoptotic process involved in luteolysis
The apoptotic process that contributes to luteolysis. (Gene Ontology, GO_0061364)
Genes: ROBO2, SLIT2, SLIT3

## negative regulation of mitochondrial dna replication
Any process that decreases the rate, frequency or extent of the process in which new strands of DNA are synthesized in the mitochondrion. (Gene Ontology, GO_0090298)
Genes: LIG3, PID1

## unsaturated monocarboxylic acid metabolic process
The chemical reactions and pathways involving unsaturated monocarboxylic acids, any organic acid containing one carboxyl (COOH) group or anion (COO-) and one or more unsaturated C-C bonds. (Gene Ontology, GO_0032789)
Genes: ACOT4

## pancreatic epsilon cell differentiation
The process in which relatively unspecialized cells acquire specialized structural and functional features of a pancreatic epsilon cell. A pancreatic epsilon cell is a cell in the pancreas that secretes ghrelin. (Gene Ontology, GO_0090104)
Genes: RFX6

## negative regulation of cytokine activity
Any process that decreases the rate, frequency or extent of the activity of a molecule that controls the survival, growth, differentiation and effector function of tissues and cells. (Gene Ontology, GO_0060302)
Genes: IL10, NOG

## negative regulation of microvillus assembly
Any process that stops, prevents or reduces the frequency, rate or extent of microvillus assembly. (Gene Ontology, GO_1903697)
Genes: RAP1GAP

## negative regulation of epinephrine secretion
Any process that stops, prevents, or reduces the frequency, rate or extent of the regulated release of epinephrine. (Gene Ontology, GO_0032811)
Genes: ADRA2A, ADRA2B, ADRA2C, CRH, CRHR1, GCK

## regulation of ureteric bud formation
Any process that modulates the developmental process pertaining to the initial formation of the ureteric bud from the Wolffian duct. (Gene Ontology, GO_0072106)
Genes: GATA3, GDNF, SIX1, SIX4

## p granule organization
A process that is carried out at the cellular level which results in the assembly, arrangement of constituent parts, or disassembly of polar granules, cytoplasmic, non-membranous RNA/protein complex aggregates in the primordial germ cells of many higher eukaryotes. (Gene Ontology, GO_0030719)
Genes: PLD6, TDRD5

## negative regulation of cd40 signaling pathway
Any process that stops, prevents or reduces the frequency, rate or extent of signaling via the CD40 signaling pathway. (Gene Ontology, GO_2000349)
Genes: TNFAIP3

## membrane biogenesis
A cellular process that results in the biosynthesis of constituent macromolecules, assembly, and arrangement of constituent parts of a membrane. (Gene Ontology, GO_0044091)
Genes: CLIP3, PEX11A, PEX16, PEX3

## glucose 1-phosphate metabolic process
The chemical reactions and pathways involving glucose 1-phosphate, a monophosphorylated derivative of glucose with the phosphate group attached to C-1. (Gene Ontology, GO_0019255)
Genes: PGM3, UGP2

## histone arginine demethylation
The modification of a histone by the removal of a methyl group from an arginine residue. (Gene Ontology, GO_0070077)
Genes: JMJD6

## regulation of oxygen metabolic process
Any process that modulates the frequency, rate or extent of oxygen metabolic process. (Gene Ontology, GO_2000374)
Genes: MT3, RNF34

## adenosine biosynthetic process
The chemical reactions and pathways resulting in the formation of adenosine, adenine riboside, a ribonucleoside found widely distributed in cells of every type as the free nucleoside and in combination in nucleic acids and various nucleoside coenzymes. (Gene Ontology, GO_0046086)
Genes: NT5E

## seminal vesicle epithelium development
The progression of the seminal vesicle epithelium over time, from its formation to the mature structure. (Gene Ontology, GO_0061108)
Genes: SERPINE2

## positive regulation of atp metabolic process
Any process that activates or increases the frequency, rate or extent of ATP metabolic process. (Gene Ontology, GO_1903580)
Genes: PARK7, PID1, PINK1, PPARGC1A

## regulation of sodium ion export
Any process that modulates the frequency, rate or extent of sodium ion export. (Gene Ontology, GO_1903273)
Genes: ATP1B1, ATP1B2, ATP1B3, FXYD1

## regulation of vitamin a metabolic process
Any process that modulates the frequency, rate or extent of vitamin A metabolic process. (Gene Ontology, GO_1901738)
Genes: ISX

## negative regulation of histone ubiquitination
Any process that stops, prevents, or reduces the frequency, rate or extent of the addition of a ubiquitin group to a histone protein. (Gene Ontology, GO_0033183)
Genes: OTUB1, TRIP12, UBR5

## histone h3-k36 dimethylation
The modification of histone H3 by addition of two methyl groups to lysine at position 36 of the histone. (Gene Ontology, GO_0097676)
Genes: SETMAR

## activation-induced cell death of t cells
A T cell apoptotic process that occurs towards the end of the expansion phase following the initial activation of mature T cells by antigen and is triggered by T cell receptor stimulation and signals transmitted via various surface-expressed members of the TNF receptor family such as Fas ligand, Fas, and TNF and the p55 and p75 TNF receptors. (Gene Ontology, GO_0006924)
Genes: AKT1, DNAJA3, FAS, IL2RA, RPS6

## positive regulation of dna endoreduplication
Any process that activates or increases the frequency, rate or extent of DNA endoreduplication. (Gene Ontology, GO_0032877)
Genes: E2F7, E2F8

## uropod organization
A process that is carried out at the cellular level which results in the assembly, arrangement of constituent parts, or disassembly of a uropod, a rigid membrane projection with related cytoskeletal components at the trailing edge of a lymphocyte or other cell in the process of migrating or being activated. (Gene Ontology, GO_0032796)
Genes: CORO1A, MYH9

## negative regulation of helicase activity
Any process that stops or reduces the activity of a helicase. (Gene Ontology, GO_0051097)
Genes: IFIT1, SIRT1, TP53

## cellular response to mercury ion
Any process that results in a change in state or activity of a cell (in terms of movement, secretion, enzyme production, gene expression, etc.) as a result of a mercury ion stimulus. (Gene Ontology, GO_0071288)
Genes: AQP1, AQP2, IL4

## regulation of interleukin-18 biosynthetic process
Any process that modulates the frequency, rate or extent of the chemical reactions and pathways resulting in the formation of interleukin-18. (Gene Ontology, GO_0045381)
Genes: NLRP12

## zinc ion transmembrane import
The directed movement of zinc ions across a membrane into a cell or organelle. (Gene Ontology, GO_0071578)
Genes: SLC39A12, SLC39A14, SLC39A6

## negative regulation of phospholipid biosynthetic process
Any process that stops, prevents, or reduces the frequency, rate or extent of the chemical reactions and pathways resulting in the formation of phospholipids. (Gene Ontology, GO_0071072)
Genes: LPCAT1, PDGFA, PDGFB, SLC27A1


Collection: GO Biological Process Annotations 2015
